Disease: tonsil squamous cell carcinoma
Species: Xenopus laevis
Database: Alliance of Genome Resources disease annotations
Description: A tonsil cancer that has material basis in squamous cells.
Identifier: DOID:0050920
Synonyms: tonsillar squamous cell carcinoma
Parent terms: is a pharynx squamous cell carcinoma; is a tonsil cancer
Evidence codes: IEA electronic annotation

Associated genes (2):
- fgfr3.L (fibroblast growth factor receptor 3 (achondroplasia, thanatophoric dwarfism) L homeolog): marker via orthology, IEA based on FGFR3 (Hsa)
- fgfr3.S (fibroblast growth factor receptor 3 (achondroplasia, thanatophoric dwarfism) S homeolog): marker via orthology, IEA based on FGFR3 (Hsa)
